Organism: Mus musculus
Source: miEAA, miRWalk GO mature

microRNAs (1):
- mmu-miR-148a-3p

microRNA set: GO0032970 regulation of actin filament based process
